Gene set: GOBP_ACTIVATION_OF_INNATE_IMMUNE_RESPONSE
Species: Mus musculus
Database: MSigDB 2026.2.Mm, GO biological process
Description: activation of innate immune response
Exact source: GO:0002218

Members (394):
Aars2, Abhd17a, Abhd8, Acod1, Adcy7, Aim2, Akt1, Alpk1, Ankrd17, Ap3b1, App, Appl1, Appl2, Arf6, Armh3, Arrb2, Atat1, Aurkb, Banf1, Bcl10, Becn1, Bpifb1, Brcc3, Brcc3dc, Btk,
C1qbp, C1qtnf4, Cactin, Casp1, Casp4, Casp6, Casr, Cav1, Ccdc134, Ccdc92, Cd14, Cd274, Cd300a, Cd300ld3, Cd300lf, Cd36, Cd86, Cgas, Chuk, Clec4e, Clec4n, Clec7a, Clpb, Cmtm7, Cpt1a,
Cptp, Csnk1a1, Cul5, Cyba, Dab2ip, Ddx39a, Ddx3x, Ddx41, Ddx56, Ddx60, Dhx33, Dhx35, Dhx58, Dpp8, Dpp9, Ecsit, Egfr, Eif2ak2, Elp6, Enpp3, Epg5, Erbin, Esr1, F2rl1, Fam118b,
Fam120a, Fbxl2, Fcna, Fcnb, Ffar2, Fosl1, Frk, Gbp2, Gbp2b, Gbp3, Gbp5, Gbp7, Gdi1, Gfi1, Gkn2, Gm12610, Gm6377, Gnas, Gpatch3, Gpr108, Gps2, Gramd4, Gsdmd, Gusb, Havcr2,
Hcfc2, Hdac6, Herc6, Hexim1, Hmgb1, Hsp90aa1, Hsp90b1, Hspa1a, Hspa1b, Hspa8, Hspd1, Ifi203, Ifi204, Ifi205, Ifi206, Ifi207, Ifi208, Ifi209, Ifi211, Ifi213, Ifi214, Ifi35, Ifih1, Igtp, Ikbip,
Ikbke, Inava, Ipo5, Irak1, Irak2, Irak3, Irak4, Irf1, Irf2, Irf3, Irf4, Irf5, Irf7, Irgm1, Irgm2, Itch, Kat2a, Kat5, Kcnj8, Kcnk13, Kcnk6, Klrd1, Klre1, Klri1, Klri2,
Klrk1, Lacc1, Lamp2, Lats1, Lats2, Lbp, Letmd1, Lgr4, Lrch4, Lrrc14, Lrrc19, Lrrfip2, Lsm14a, Ltf, Ly96, Lyn, Lyplal1, Map2k3, Map2k6, Map3k20, Map3k7, Mapk11, Mapk14, Mapk8, Mapkapk2,
Mapkapk3, Marchf5, Mark4, Masp1, Masp2, Matr3, Mavs, Mbl2, Mefv, Mfhas1, Mndal, Msr1, Mul1, Myd88, Myo1f, Nagk, Naglu, Nek7, Nek9, Nfkbia, Nfkbil1, Nfkbiz, Ninj1, Nlrc3, Nlrc4,
Nlrp10, Nlrp1a, Nlrp1b, Nlrp3, Nlrp6, Nlrx1, Nmi, Nod1, Nod2, Nono, Nop53, Nploc4, Nr1d1, Nr1h3, Nr1h4, Oas1a, Oas1c, Oas1d, Oas1e, Oas1f, Oas1h, Oas3, Oasl1, Ogt, Or6a2,
Otud4, Otulin, P2rx7, Parp1, Pcbp2, Pdpk1, Peli1, Peli2, Peli3, Pepd, Phb1, Phb2, Pik3ap1, Pik3r1, Pikfyve, Pja2, Plcg2, Pld3, Pld4, Ppp2ca, Ppp6c, Ppt1, Pqbp1, Prkce, Prkd1,
Prkdc, Prmt5, Pspc1, Ptgs2os, Ptpn22, Ptpn6, Ptprs, Pum1, Pum2, Pycard, Rab11fip2, Rab13, Rab7b, Ranbp2, Rbm14, Reg3g, Rela, Rftn1, Rictor, Rigi, Riok3, Ripk2, Rnf115, Rnf125, Rnf135,
Rnf144a, Rnf170, Rnf185, Rnf34, Rnf39, Rnf7, Rps6ka3, Rsad2, Rtn4, S100a14, S100a8, S100a9, Sarm1, Scimp, Sec14l1, Sfpq, Sin3a, Sirt2, Slc15a2, Slc15a3, Slc15a4, Slc19a1, Slc46a2, Smad6, Smpdl3a,
Smpdl3b, Smurf1, Smurf2, Spsb3, Sqstm1, Src, Steep1, Sting1, Stmp1, Syk, Tab1, Tarbp2, Tasl, Tax1bp1, Tbk1, Tgfb1, Ticam1, Ticam2, Tifa, Tifab, Tirap, Tkfc, Tlr1, Tlr11, Tlr12,
Tlr13, Tlr2, Tlr3, Tlr4, Tlr5, Tlr6, Tlr7, Tlr8, Tlr9, Tmem126a, Tnf, Tnfaip3, Tnip1, Tnip2, Tnip3, Tomm70a, Traf3, Traf3ip3, Traf6, Trem2, Treml4, Trex1, Tril, Trim10, Trim11,
Trim12c, Trim15, Trim25, Trim3, Trim30a, Trim30c, Trim30d, Trim31, Trim32, Trim5, Trim56, Trim65, Trim69, Tspan6, Tyro3, Tyrobp, Ubqln1, Ufd1, Ufl1, Unc93b1, Usp15, Usp17le, Usp18, Usp50, Washc4,
Wdfy1, Xiap, Xpnpep1, Xrcc5, Xrcc6, Ywhae, Zbp1, Zc3hav1, Zcchc3, Zdhhc1, Zdhhc12, Zdhhc18, Zdhhc3, Zdhhc4, Zdhhc5, Zdhhc9, Znfx1, Znrf1, Znrf4
